GO term: cysteine-type aminopeptidase activity
Species: Macaca mulatta
Database: Gene Ontology annotations
Description: Catalysis of the hydrolysis of a single N-terminal amino acid residue from a polypeptide chain by a mechanism in which the sulfhydryl group of a cysteine residue at the active center acts as a nucleophile.
Identifier: GO:0070005
Parent terms: is a aminopeptidase activity; is a cysteine-type exopeptidase activity
Aspect: molecular function
Evidence codes: IBA biological aspect of ancestor; IEA electronic annotation

Genes annotated directly (2):
- BLMH (bleomycin hydrolase): enables, IEA
- ACTMAP (actin maturation protease): enables, IBA; IEA
